Gene set: HP_CYTOCHROME_C_OXIDASE_NEGATIVE_MUSCLE_FIBERS
Species: Homo sapiens
Database: MSigDB 2026.2.Hs, Human Phenotype Ontology
Description: Cytochrome C oxidase-negative muscle fibers. An abnormally reduced activity of the enzyme cytochrome C oxidase in muscle tissue. [https://orcid.org/0000-0002-0736-9199]
Exact source: HP:0003688

Members (44):
AARS2, BRAT1, COA3, COA8, COX10, COX15, COX18, COX6A2, COX6B1, COXFA4, DGUOK, ETHE1, FASTKD2, FASTKD5, FBXL4, GTPBP3, GUK1, LRPPRC, MIEF2, MRPL44, MT-TE, MT-TN, MT-TS1, OPA1, POLG,
POLG2, PUS1, RNASEH1, RRM1, RRM2B, SCO1, SCO2, SLC25A4, SLC25A42, SURF1, TACO1, TK2, TOP3A, TRMT10C, TRMT5, TRMU, TWNK, TYMP, YARS2
